Organism: Homo sapiens
Source: Harmonizome dataset HMDB Metabolites of Enzymes
Set type: metabolite
Association: protein-metabolite associations by manual literature curation
Measurement: association by literature curation

Genes (30):
ABHD4 ATP10A ATP10B ATP10D ATP11A ATP11B ATP11C ATP8A1 ATP8A2 ATP8B1 ATP8B2 ATP8B3 ATP8B4 ATP9A CEPT1 NAPEPLD PEBP1 PEBP4 PISD PLD1 PLD2 PLD3 PLD4 PLSCR1 PLSCR2
PLSCR3 PLSCR4 PLSCR5 PLTP SELENOI

Set: PE(P-16:0/24:0)
Link: http://www.hmdb.ca/metabolites/HMDB11362
